microRNA set: Nus1
Species: Mus musculus
Database: miEAA, miRTarBase mature

microRNAs (6):
- mmu-miR-1298-5p
- mmu-miR-26a-5p
- mmu-miR-26b-5p
- mmu-miR-3104-3p
- mmu-miR-592-5p
- mmu-miR-669n
